Disease: childhood B-cell acute lymphoblastic leukemia
Species: Homo sapiens
Database: Rat Genome Database disease ontology annotations
Description: A childhood acute lymphoblastic leukemia that has material basis in B-cells.
Identifier: DOID:0080146
Parent terms: is a childhood acute lymphocytic leukemia; is a B-lymphoblastic leukemia/lymphoma
Evidence codes: IAGP association of genotype and phenotype

Genes annotated directly (1):
- GATA3 (GATA binding protein 3): IAGP from ClinVar PMID:23996088; IAGP from ClinVar PMID:24141364
